Organism: Homo sapiens
Source: Harmonizome dataset Tabula Sapiens Gene-Cell Associations
Set type: cell type
Association: gene-cell type associations by differential expression of gene across cell types
Measurement: gene expression by RNA-seq

Genes (100):
- ICAM1 (intercellular adhesion molecule 1)
- NFKBIA (NFKB inhibitor alpha)
- IRAK2 (interleukin 1 receptor associated kinase 2)
- ANGPT2 (angiopoietin 2)
- CD200 (CD200 molecule)
- TNIP1 (TNFAIP3 interacting protein 1)
- SLC4A7 (solute carrier family 4 member 7)
- SERPINE1 (serpin family E member 1)
- RND1 (Rho family GTPase 1)
- ITGA5 (integrin subunit alpha 5)
- KLF7 (KLF transcription factor 7)
- RAI14 (retinoic acid induced 14)
- RPGR (retinitis pigmentosa GTPase regulator)
- CNKSR3 (CNKSR family member 3)
- PVR (PVR cell adhesion molecule)
- C2CD4B (C2 calcium dependent domain containing 4B)
- RNF19B (ring finger protein 19B)
- PIK3C2B (phosphatidylinositol-4-phosphate 3-kinase catalytic subunit type 2 beta)
- SLC12A7 (solute carrier family 12 member 7)
- FAM43A (family with sequence similarity 43 member A)
- TM4SF1 (transmembrane 4 L six family member 1)
- CD93 (CD93 molecule)
- SPRY1 (sprouty RTK signaling antagonist 1)
- RAPGEF5 (Rap guanine nucleotide exchange factor 5)
- CSF3 (colony stimulating factor 3)
- UPP1 (uridine phosphorylase 1)
- ADAMTS9 (ADAM metallopeptidase with thrombospondin type 1 motif 9)
- CPLX1 (complexin 1)
- CX3CL1 (C-X3-C motif chemokine ligand 1)
- PDGFB (platelet derived growth factor subunit B)
- OTUD4 (OTU deubiquitinase 4)
- TMEM255B (transmembrane protein 255B)
- TSC22D1 (TSC22 domain family member 1)
- JAG1 (jagged canonical Notch ligand 1)
- EFNB1 (ephrin B1)
- RAPGEF4 (Rap guanine nucleotide exchange factor 4)
- CALCRL (calcitonin receptor like receptor)
- SCARF1 (scavenger receptor class F member 1)
- STC1 (stanniocalcin 1)
- ETS2 (ETS proto-oncogene 2, transcription factor)
- DDIT4 (DNA damage inducible transcript 4)
- SNRK (SNF related kinase)
- HIVEP2 (HIVEP zinc finger 2)
- ENPP2 (ectonucleotide pyrophosphatase/phosphodiesterase 2)
- RGS16 (regulator of G protein signaling 16)
- SYNJ2 (synaptojanin 2)
- HSPA5 (heat shock protein family A (Hsp70) member 5)
- ITPRIP (inositol 1,4,5-trisphosphate receptor interacting protein)
- CXCL2 (C-X-C motif chemokine ligand 2)
- IL4R (interleukin 4 receptor)
- ARHGEF2 (Rho/Rac guanine nucleotide exchange factor 2)
- CXCL8 (C-X-C motif chemokine ligand 8)
- NDRG1 (N-myc downstream regulated 1)
- IER3 (immediate early response 3)
- PODXL (podocalyxin like)
- SYNPO (synaptopodin)
- ARID5A (AT-rich interaction domain 5A)
- ECE1 (endothelin converting enzyme 1)
- ZNF385D (zinc finger protein 385D)
- SOX7 (SRY-box transcription factor 7)
- KCNN3 (potassium calcium-activated channel subfamily N member 3)
- SNAI1 (snail family transcriptional repressor 1)
- GRB10 (growth factor receptor bound protein 10)
- HAPLN3 (hyaluronan and proteoglycan link protein 3)
- CITED4 (Cbp/p300 interacting transactivator with ED-rich tail 4)
- PITPNC1 (phosphatidylinositol transfer protein cytoplasmic 1)
- SHROOM4 (shroom family member 4)
- UCK2 (uridine-cytidine kinase 2)
- HSPA6 (heat shock protein family A (Hsp70) member 6)
- SELE (selectin E)
- BCL6B (BCL6B transcription repressor)
- GRM2 (glutamate metabotropic receptor 2)
- SLCO4A1 (solute carrier organic anion transporter family member 4A1)
- CASP12 (caspase 12 (gene/pseudogene))
- FAM219A (family with sequence similarity 219 member A)
- MSN (moesin)
- GRPEL2 (GrpE like 2, mitochondrial)
- CLEC1A (C-type lectin domain family 1 member A)
- TNFRSF10B (TNF receptor superfamily member 10b)
- ZNF267 (zinc finger protein 267)
- PSMA6 (proteasome 20S subunit alpha 6)
- ASAP1 (ArfGAP with SH3 domain, ankyrin repeat and PH domain 1)
- SEMA4C (semaphorin 4C)
- KMT2E (lysine methyltransferase 2E (inactive))
- TNFAIP1 (TNF alpha induced protein 1)
- SMAD3 (SMAD family member 3)
- FMNL3 (formin like 3)
- DGKD (diacylglycerol kinase delta)
- S1PR1 (sphingosine-1-phosphate receptor 1)
- EDN1 (endothelin 1)
- WWTR1 (WW domain containing transcription regulator 1)
- RELL1 (RELT like 1)
- LRRC8C (leucine rich repeat containing 8 VRAC subunit C)
- NEDD9 (neural precursor cell expressed, developmentally down-regulated 9)
- ETS1 (ETS proto-oncogene 1, transcription factor)
- RCAN1 (regulator of calcineurin 1)
- BCR (BCR activator of RhoGEF and GTPase)
- FLT1 (fms related receptor tyrosine kinase 1)
- PGM2L1 (phosphoglucomutase 2 like 1)
- CLDN14 (claudin 14)

Set: Uterus-endothelial cell
endothelial cell from uterus associated with CL_0000115 (Tabula Sapiens)
